# Elevated expression in Late primary spermatocytes (cell type) (part 1 of 4)

Organism: Homo sapiens
Source: Human Protein Atlas

Genes (2153):
- SDE2: (cell type enhanced, 82.9 nCPM)
- ZSCAN1: (cell type enhanced, 57.7 nCPM)
- LGALS8: (cell type enhanced, 269.1 nCPM)
- DHX16: (cell type enhanced, 131.6 nCPM)
- CFAP300: (group enriched, 553.9 nCPM)
- NAIF1 (nuclear apoptosis inducing factor 1): (cell type enhanced, 21.1 nCPM)
- MMEL1: (cell type enhanced, 5.4 nCPM)
- LINC02203: (group enriched, 8.9 nCPM)
- ACSL6: (cell type enhanced, 5.3 nCPM)
- CCT5: (cell type enhanced, 421.9 nCPM)
- TUBA3D: (group enriched, 922.3 nCPM)
- POTEA: (cell type enhanced, 2.3 nCPM)
- ANKRD7: (group enriched, 7264.6 nCPM)
- GLB1L: (cell type enhanced, 191.8 nCPM)
- SSMEM1 (serine rich single-pass membrane protein 1): (group enriched, 453.3 nCPM)
- HARBI1: (cell type enhanced, 34.8 nCPM)
- COPS5: (cell type enhanced, 387.5 nCPM)
- DNAH3: (cell type enhanced, 87.1 nCPM)
- RIOK1: (cell type enhanced, 116.5 nCPM)
- DCST1: (group enriched, 50.8 nCPM)
- ZNF174: (cell type enhanced, 9.6 nCPM)
- ENSG00000256825: (cell type enhanced, 7.3 nCPM)
- AASDHPPT: (cell type enhanced, 193.2 nCPM)
- EIF2B2: (cell type enhanced, 111.8 nCPM)
- NT5C3B: (cell type enhanced, 202.7 nCPM)
- NPHP1: (cell type enhanced, 289.2 nCPM)
- ZBED11: (cell type enhanced, 73.1 nCPM)
- THOC3: (cell type enhanced, 61.9 nCPM)
- POLRMT (RNA polymerase mitochondrial): (cell type enhanced, 54.2 nCPM)
- IFT57: (cell type enhanced, 901.9 nCPM)
- TPP2: (cell type enhanced, 624.4 nCPM)
- LEPROTL1: (cell type enhanced, 257.7 nCPM)
- OLAH: (cell type enhanced, 278.3 nCPM)
- SGO2: (cell type enhanced, 327.9 nCPM)
- INCA1: (cell type enhanced, 87.5 nCPM)
- MOCS3: (cell type enhanced, 25.6 nCPM)
- AC009403.2: (cell type enhanced, 4.4 nCPM)
- NPRL2: (cell type enhanced, 66.0 nCPM)
- NDC80: (cell type enhanced, 73.0 nCPM)
- GRP: (cell type enhanced, 14.7 nCPM)
- MLST8: (cell type enhanced, 78.8 nCPM)
- PPP1R2C: (group enriched, 344.2 nCPM)
- CYTH2: (cell type enhanced, 179.1 nCPM)
- USP50: (cell type enhanced, 173.4 nCPM)
- LNP1: (cell type enhanced, 243.0 nCPM)
- ATP5IF1 (ATP synthase inhibitory factor subunit 1): (cell type enhanced, 2589.3 nCPM)
- ARSA: (cell type enhanced, 84.5 nCPM)
- FBLL1: (cell type enhanced, 6.7 nCPM)
- DLX6: (cell type enhanced, 30.4 nCPM)
- NAGS: (cell type enhanced, 23.1 nCPM)
- EMC9: (cell type enhanced, 74.7 nCPM)
- DLGAP3 (DLG associated protein 3): (cell type enhanced, 22.2 nCPM)
- TOMM5: (cell type enhanced, 156.8 nCPM)
- NIT1: (cell type enhanced, 153.8 nCPM)
- TEX15: (cell type enhanced, 124.6 nCPM)
- CRYZL1 (crystallin zeta like 1): (cell type enhanced, 71.2 nCPM)
- MRPS17: (cell type enhanced, 11.5 nCPM)
- PPP2R3C: (cell type enhanced, 615.6 nCPM)
- EFCAB10: (cell type enhanced, 279.6 nCPM)
- SF3B2: (cell type enhanced, 461.9 nCPM)
- ARHGEF39 (Rho guanine nucleotide exchange factor 39): (cell type enhanced, 23.5 nCPM)
- UBR7: (group enriched, 158.3 nCPM)
- C4orf17: (group enriched, 246.0 nCPM)
- FGF23 (fibroblast growth factor 23): (cell type enhanced, 6.5 nCPM)
- TTC29: (group enriched, 823.5 nCPM)
- JPT1: (cell type enhanced, 2043.7 nCPM)
- REXO2: (cell type enhanced, 377.7 nCPM)
- PINX1: (cell type enhanced, 19.8 nCPM)
- NRIP3: (cell type enhanced, 476.8 nCPM)
- ZC3H11D: (cell type enhanced, 412.1 nCPM)
- TEX36: (group enriched, 175.3 nCPM)
- KIF9: (cell type enhanced, 1062.5 nCPM)
- C1orf141: (cell type enhanced, 110.6 nCPM)
- CEP20: (cell type enhanced, 155.9 nCPM)
- ZNF610: (cell type enhanced, 26.3 nCPM)
- NAA30: (cell type enhanced, 128.9 nCPM)
- C11orf91: (group enriched, 25.9 nCPM)
- PRSS21: (cell type enhanced, 94.2 nCPM)
- GGNBP2: (cell type enhanced, 577.9 nCPM)
- TOP2A: (cell type enhanced, 140.7 nCPM)
- CHRM4: (cell type enhanced, 8.0 nCPM)
- PDILT: (group enriched, 87.0 nCPM)
- CISD1: (cell type enhanced, 399.8 nCPM)
- WDR5B: (cell type enhanced, 21.4 nCPM)
- DPCD (deleted in primary ciliary dyskinesia homolog (mouse)): (cell type enhanced, 886.4 nCPM)
- KCTD17: (cell type enhanced, 42.5 nCPM)
- ATP5PO: (cell type enhanced, 769.1 nCPM)
- ILF2: (cell type enhanced, 391.5 nCPM)
- ODAD4: (cell type enhanced, 307.9 nCPM)
- SLC39A3 (solute carrier family 39 member 3): (cell type enhanced, 5.2 nCPM)
- ERG28: (cell type enhanced, 347.9 nCPM)
- REDIC1: (cell type enhanced, 71.9 nCPM)
- EFCAB9: (group enriched, 83.0 nCPM)
- DORIP1: (group enriched, 86.2 nCPM)
- MRPS21: (cell type enhanced, 712.8 nCPM)
- IRGM: (cell type enhanced, 16.9 nCPM)
- OR2L13 (olfactory receptor family 2 subfamily L member 13): (cell type enhanced, 4.1 nCPM)
- ABRA: (group enriched, 158.3 nCPM)
- CDC14C: (cell type enriched, 46.7 nCPM)
- TMEM270: (group enriched, 310.6 nCPM)
- MEIOC: (cell type enhanced, 139.1 nCPM)
- C7orf57: (cell type enhanced, 36.8 nCPM)
- PSMG1: (cell type enhanced, 1403.1 nCPM)
- CEP76 (centrosomal protein 76): (cell type enhanced, 76.3 nCPM)
- TRPT1: (cell type enhanced, 182.0 nCPM)
- MYH3: (group enriched, 297.2 nCPM)
- HSFX4: (group enriched, 133.5 nCPM)
- ZNF729: (cell type enhanced, 3.2 nCPM)
- POMP: (cell type enhanced, 1551.0 nCPM)
- STK31: (cell type enhanced, 306.5 nCPM)
- MOK: (cell type enhanced, 291.0 nCPM)
- PEX5: (group enriched, 64.1 nCPM)
- RUMY1 (regulator of UNG2 and MKLN1 interacting yippee protein 1): (cell type enhanced, 49.7 nCPM)
- ZNF596: (cell type enhanced, 130.6 nCPM)
- TYSND1: (group enriched, 325.2 nCPM)
- MKRN1 (makorin ring finger protein 1): (cell type enhanced, 662.7 nCPM)
- PABPC3: (cell type enriched, 131.7 nCPM)
- CABCOCO1: (cell type enhanced, 159.4 nCPM)
- HHIPL2: (group enriched, 34.0 nCPM)
- CAB39L: (cell type enhanced, 211.1 nCPM)
- TOLLIP: (cell type enhanced, 236.5 nCPM)
- IPO13: (cell type enhanced, 68.8 nCPM)
- KIF18A: (cell type enhanced, 92.8 nCPM)
- RNF126: (cell type enhanced, 284.6 nCPM)
- PPP1R27: (group enriched, 9.9 nCPM)
- CCDC169-SOHLH2: (group enriched, 7.6 nCPM)
- FTMT: (group enriched, 489.5 nCPM)
- DNAJA3: (cell type enhanced, 43.1 nCPM)
- PSMA4: (cell type enhanced, 722.1 nCPM)
- GOLGA8J: (group enriched, 5.3 nCPM)
- GJA8: (cell type enriched, 82.5 nCPM)
- MS4A6E: (group enriched, 449.9 nCPM)
- DHRS4L2: (cell type enhanced, 17.2 nCPM)
- RDM1 (RAD52 motif containing 1): (cell type enhanced, 22.9 nCPM)
- BRAP: (cell type enhanced, 390.6 nCPM)
- ATP6V1E2: (group enriched, 324.6 nCPM)
- ECRG4 (ECRG4 augurin precursor): (cell type enhanced, 238.8 nCPM)
- RTP1: (cell type enhanced, 7.8 nCPM)
- PSMC5 (proteasome 26S subunit, ATPase 5): (cell type enhanced, 496.8 nCPM)
- HSF2: (cell type enhanced, 120.9 nCPM)
- KLHL35: (cell type enhanced, 23.7 nCPM)
- BTBD16: (cell type enhanced, 87.8 nCPM)
- DOLK: (cell type enhanced, 32.9 nCPM)
- PCGF1: (cell type enhanced, 36.4 nCPM)
- FBXW10B: (group enriched, 19.3 nCPM)
- C11orf97: (group enriched, 269.2 nCPM)
- CDKL2: (cell type enhanced, 182.3 nCPM)
- IFTAP (intraflagellar transport associated protein): (cell type enhanced, 332.3 nCPM)
- TEX51: (group enriched, 319.3 nCPM)
- CIMAP3: (cell type enhanced, 270.5 nCPM)
- UNC50 (unc-50 inner nuclear membrane RNA binding protein): (cell type enhanced, 198.8 nCPM)
- PIAS2 (protein inhibitor of activated STAT 2): (cell type enhanced, 548.0 nCPM)
- ARHGAP9: (cell type enhanced, 204.1 nCPM)
- SPATA45: (group enriched, 70.4 nCPM)
- IZUMO2: (group enriched, 358.2 nCPM)
- MRPS15: (cell type enhanced, 1376.8 nCPM)
- SAR1B: (cell type enhanced, 397.0 nCPM)
- CEP43: (cell type enhanced, 64.6 nCPM)
- ACBD7: (cell type enhanced, 15.6 nCPM)
- PRAME: (cell type enhanced, 3.6 nCPM)
- TBL2: (group enriched, 748.7 nCPM)
- HAS2: (cell type enhanced, 35.2 nCPM)
- FIMP1: (group enriched, 59.0 nCPM)
- ENSG00000280778: (cell type enhanced, 1.4 nCPM)
- ENSG00000285283: (group enriched, 92.2 nCPM)
- METTL23: (cell type enhanced, 203.9 nCPM)
- CCNB1 (cyclin B1): (cell type enhanced, 147.9 nCPM)
- ARL13A: (group enriched, 37.5 nCPM)
- TMEM186: (cell type enhanced, 55.6 nCPM)
- C11orf65: (cell type enhanced, 678.6 nCPM)
- FABP12: (cell type enhanced, 38.9 nCPM)
- CCDC167: (cell type enhanced, 143.8 nCPM)
- HDIP1: (cell type enhanced, 194.0 nCPM)
- GGTLC2: (group enriched, 27.1 nCPM)
- CHAC2: (cell type enhanced, 65.4 nCPM)
- SRP19: (cell type enhanced, 231.4 nCPM)
- PNMA8A: (cell type enhanced, 32.4 nCPM)
- ALKAL2: (cell type enhanced, 109.9 nCPM)
- SYNJ2BP: (cell type enhanced, 1.8 nCPM)
- ZNF677: (group enriched, 198.5 nCPM)
- COX5A (cytochrome c oxidase subunit 5A): (cell type enhanced, 1221.0 nCPM)
- DCLK3: (cell type enhanced, 60.6 nCPM)
- HORMAD1: (group enriched, 549.3 nCPM)
- CCDC81: (cell type enhanced, 55.3 nCPM)
- PRADC1: (cell type enhanced, 141.3 nCPM)
- CWC15: (cell type enhanced, 642.2 nCPM)
- OVOL1: (cell type enhanced, 191.9 nCPM)
- RSPH9: (cell type enhanced, 256.8 nCPM)
- CARD19: (cell type enhanced, 173.4 nCPM)
- LRRC36: (cell type enhanced, 145.1 nCPM)
- SFMBT1: (cell type enhanced, 208.5 nCPM)
- CDH22: (cell type enhanced, 30.7 nCPM)
- SLC2A8: (cell type enhanced, 195.0 nCPM)
- WDR88: (cell type enhanced, 64.3 nCPM)
- RADIL: (cell type enhanced, 45.6 nCPM)
- CARNMT1: (cell type enhanced, 213.8 nCPM)
- HORMAD2: (group enriched, 176.1 nCPM)
- DNAI7: (cell type enhanced, 315.9 nCPM)
- ZNF391: (cell type enhanced, 54.6 nCPM)
- CEP55: (cell type enhanced, 100.9 nCPM)
- CCDC59: (cell type enhanced, 309.7 nCPM)
- COMMD4: (cell type enhanced, 166.3 nCPM)
- MRPL34: (cell type enhanced, 448.3 nCPM)
- SLC22A14: (group enriched, 48.2 nCPM)
- PNPLA6: (cell type enhanced, 108.8 nCPM)
- CFAP210: (group enriched, 1594.4 nCPM)
- BPIFC: (group enriched, 17.7 nCPM)
- PPM1G: (group enriched, 1906.4 nCPM)
- SMIM23: (cell type enhanced, 135.9 nCPM)
- ZNHIT2: (cell type enhanced, 252.5 nCPM)
- ZPLD1: (cell type enhanced, 70.1 nCPM)
- MIS18A: (cell type enhanced, 69.7 nCPM)
- DNAAF3: (cell type enhanced, 10.6 nCPM)
- TDRD10: (cell type enhanced, 139.6 nCPM)
- MAEL: (cell type enhanced, 1237.1 nCPM)
- H2BW2: (group enriched, 10.1 nCPM)
- IFT88: (cell type enhanced, 332.7 nCPM)
- ZNF653: (cell type enhanced, 1.4 nCPM)
- PTDSS2: (cell type enhanced, 79.6 nCPM)
- LIAS: (cell type enhanced, 87.6 nCPM)
- TRIM6: (cell type enhanced, 1.3 nCPM)
- UBE2T: (cell type enhanced, 123.2 nCPM)
- ACRV1: (group enriched, 445.8 nCPM)
- ISM1: (cell type enhanced, 42.6 nCPM)
- LRRC43: (cell type enhanced, 26.1 nCPM)
- OR8G5: (group enriched, 24.9 nCPM)
- GOLGA6L22: (group enriched, 10.0 nCPM)
- OSTN: (cell type enhanced, 8.9 nCPM)
- PFKM (phosphofructokinase, muscle): (cell type enhanced, 94.5 nCPM)
- TRAPPC4: (cell type enhanced, 56.7 nCPM)
- MS4A18: (cell type enhanced, 3.0 nCPM)
- SAC3D1: (cell type enhanced, 233.6 nCPM)
- SPDYE4: (group enriched, 61.4 nCPM)
- PRAMEF1: (group enriched, 5.0 nCPM)
- CCT6B: (cell type enhanced, 1211.8 nCPM)
- HSPA2: (cell type enhanced, 716.2 nCPM)
- CRYBA4: (cell type enhanced, 3.8 nCPM)
- C8orf88: (group enriched, 704.2 nCPM)
- CIB4: (group enriched, 197.8 nCPM)
- DUSP28: (cell type enhanced, 49.0 nCPM)
- ZC3H11C: (cell type enhanced, 19.7 nCPM)
- CIMAP1C: (group enriched, 117.6 nCPM)
- CIMIP4: (group enriched, 381.0 nCPM)
- ZC3H11B: (group enriched, 13.2 nCPM)
- DSG4: (cell type enhanced, 3.2 nCPM)
- ZNF723 (zinc finger protein 723): (cell type enhanced, 18.0 nCPM)
- CNBD2: (cell type enhanced, 153.4 nCPM)
- PASK: (cell type enhanced, 28.3 nCPM)
- PCDHA1 (protocadherin alpha 1): (cell type enhanced, 2.0 nCPM)
- TMIGD3: (group enriched, 478.0 nCPM)
- REC8: (cell type enhanced, 83.3 nCPM)
- FBXO15: (cell type enhanced, 71.0 nCPM)
- FAM47B: (group enriched, 38.7 nCPM)
- MVK: (cell type enhanced, 68.3 nCPM)
- SNUPN: (cell type enhanced, 90.1 nCPM)
- LIPJ (lipase family member J): (group enriched, 85.4 nCPM)
- DYDC1: (cell type enriched, 809.0 nCPM)
- FANCD2OS: (cell type enhanced, 222.0 nCPM)
- CKAP2: (cell type enhanced, 113.8 nCPM)
- GOLGA6L9: (cell type enhanced, 4.6 nCPM)
- PSIP1: (cell type enhanced, 340.4 nCPM)
- TIA1: (cell type enhanced, 27.9 nCPM)
- IFT38: (cell type enhanced, 222.2 nCPM)
- TMPRSS12: (cell type enriched, 271.1 nCPM)
- CPAP: (cell type enhanced, 59.7 nCPM)
- NDUFAF7: (cell type enhanced, 310.1 nCPM)
- KIF2B: (group enriched, 239.8 nCPM)
- C10orf90: (cell type enhanced, 71.6 nCPM)
- TAFA3: (cell type enhanced, 22.8 nCPM)
- SLC26A8: (group enriched, 152.1 nCPM)
- CENPF: (cell type enhanced, 243.5 nCPM)
- RACGAP1 (Rac GTPase activating protein 1): (cell type enhanced, 53.4 nCPM)
- CFAP77: (cell type enhanced, 156.3 nCPM)
- POFUT3: (cell type enhanced, 165.1 nCPM)
- SLC30A3: (cell type enhanced, 27.0 nCPM)
- PLK1: (cell type enhanced, 180.3 nCPM)
- FAM161A: (cell type enhanced, 168.2 nCPM)
- DNAI4: (cell type enhanced, 302.8 nCPM)
- CFAP91: (group enriched, 243.8 nCPM)
- IZUMO3: (group enriched, 189.0 nCPM)
- HRH4: (cell type enhanced, 3.5 nCPM)
- LRRC18: (group enriched, 6.0 nCPM)
- IL25: (cell type enhanced, 1.9 nCPM)
- SRSF12: (cell type enhanced, 188.4 nCPM)
- GPR85: (cell type enhanced, 200.7 nCPM)
- DNAJC2: (cell type enhanced, 353.4 nCPM)
- HIPK4: (cell type enhanced, 96.4 nCPM)
- MMADHC: (cell type enhanced, 366.4 nCPM)
- SKOR2: (cell type enhanced, 1.9 nCPM)
- WNT2: (group enriched, 36.0 nCPM)
- CRIP3: (cell type enhanced, 7.2 nCPM)
- MTO1: (cell type enhanced, 109.7 nCPM)
- LRRC20: (cell type enhanced, 61.6 nCPM)
- CSNK2B: (cell type enhanced, 720.3 nCPM)
- MOS: (cell type enhanced, 9.9 nCPM)
- DR1: (cell type enhanced, 283.0 nCPM)
- ZNF728 (zinc finger protein 728): (cell type enhanced, 20.1 nCPM)
- FAAH: (cell type enhanced, 157.1 nCPM)
- PDCD2L: (cell type enhanced, 58.0 nCPM)
- TMPRSS7: (cell type enhanced, 18.3 nCPM)
- SPATA7: (cell type enhanced, 377.5 nCPM)
- ASB1: (cell type enhanced, 62.4 nCPM)
- SPSB2: (cell type enhanced, 47.8 nCPM)
- LRRC39: (cell type enhanced, 281.5 nCPM)
- PHTF1: (cell type enhanced, 257.4 nCPM)
- VCF1: (cell type enhanced, 786.3 nCPM)
- PP2D1: (cell type enhanced, 223.3 nCPM)
- C12orf42: (cell type enhanced, 254.8 nCPM)
- CNBD1: (group enriched, 383.7 nCPM)
- NMBR: (cell type enhanced, 19.7 nCPM)
- SYCE2: (group enriched, 118.1 nCPM)
- CCDC27: (cell type enhanced, 114.8 nCPM)
- SPMIP7: (group enriched, 87.1 nCPM)
- HEATR4: (cell type enhanced, 164.6 nCPM)
- MEA1: (group enriched, 753.1 nCPM)
- ZNF85: (cell type enhanced, 12.4 nCPM)
- CYB5D2: (cell type enhanced, 226.2 nCPM)
- HEXIM2: (cell type enhanced, 169.2 nCPM)
- PLSCR2: (group enriched, 120.8 nCPM)
- LURAP1: (cell type enhanced, 135.2 nCPM)
- DDA1: (cell type enhanced, 293.2 nCPM)
- CXorf58: (cell type enhanced, 42.4 nCPM)
- PXDNL: (cell type enhanced, 134.9 nCPM)
- RAD51: (cell type enhanced, 57.4 nCPM)
- ENSG00000290317: (cell type enhanced, 2.4 nCPM)
- SGO1: (cell type enhanced, 44.0 nCPM)
- SIGLECL1: (cell type enhanced, 140.6 nCPM)
- ALKBH7: (cell type enhanced, 3371.1 nCPM)
- CIMIP7 (ciliary microtubule inner protein 7): (group enriched, 100.8 nCPM)
- CCDC87: (group enriched, 44.6 nCPM)
- CENPU: (cell type enhanced, 809.4 nCPM)
- MIEN1: (cell type enhanced, 271.9 nCPM)
- CCDC7: (cell type enhanced, 696.6 nCPM)
- CFAP263: (group enriched, 123.7 nCPM)
- AP5S1: (cell type enhanced, 28.7 nCPM)
- HOXB1 (homeobox B1): (cell type enhanced, 2.5 nCPM)
- GAB4: (cell type enhanced, 10.9 nCPM)
- PSENEN: (cell type enhanced, 469.2 nCPM)
- PLAC8L1: (group enriched, 180.0 nCPM)
- IQANK1: (cell type enhanced, 7.5 nCPM)
- LRRC56: (cell type enhanced, 25.9 nCPM)
- LOC122394732 (uncharacterized LOC122394732): (group enriched, 48.6 nCPM)
- PDXK (pyridoxal kinase): (cell type enhanced, 2136.5 nCPM)
- C22orf39: (cell type enhanced, 46.3 nCPM)
- DYNC1LI1: (cell type enhanced, 238.7 nCPM)
- GSTT4: (group enriched, 106.0 nCPM)
- C12orf56: (cell type enhanced, 58.2 nCPM)
- HSPA4L: (cell type enhanced, 409.6 nCPM)
- COPS4: (cell type enhanced, 272.2 nCPM)
- PCK2: (cell type enhanced, 12.3 nCPM)
- CHCHD5: (cell type enhanced, 330.1 nCPM)
- IQCM: (cell type enhanced, 231.1 nCPM)
- HAX1: (cell type enhanced, 302.0 nCPM)
- MRPL36: (cell type enhanced, 498.7 nCPM)
- OR7D2: (group enriched, 7.2 nCPM)
- NSA2 (NSA2 ribosome biogenesis factor): (cell type enhanced, 611.8 nCPM)
- ABCF1 (ATP binding cassette subfamily F member 1): (cell type enhanced, 141.6 nCPM)
- SLC4A1AP: (cell type enhanced, 102.4 nCPM)
- SYNGR4 (synaptogyrin 4): (cell type enhanced, 125.8 nCPM)
- THAP6: (cell type enhanced, 105.1 nCPM)
- HEATR9: (group enriched, 4.4 nCPM)
- CD320: (cell type enhanced, 194.9 nCPM)
- ZBBX: (group enriched, 315.2 nCPM)
- BBS5: (cell type enhanced, 248.6 nCPM)
- GTF2H5: (cell type enhanced, 494.9 nCPM)
- ZNRF4: (group enriched, 277.1 nCPM)
- TRPA1: (cell type enhanced, 12.8 nCPM)
- CCDC60: (cell type enhanced, 126.0 nCPM)
- RETREG2: (cell type enhanced, 235.9 nCPM)
- CPTP (ceramide-1-phosphate transfer protein): (cell type enhanced, 137.3 nCPM)
- ENSG00000283765: (group enriched, 2.0 nCPM)
- RAMAC: (cell type enhanced, 49.3 nCPM)
- MBD1: (cell type enhanced, 276.2 nCPM)
- DMRTB1: (cell type enhanced, 210.7 nCPM)
- COPS3: (cell type enhanced, 359.6 nCPM)
- HAGH: (cell type enhanced, 429.4 nCPM)
- TUSC1: (cell type enhanced, 294.1 nCPM)
- MED21: (cell type enhanced, 307.7 nCPM)
- METTL18: (cell type enhanced, 22.4 nCPM)
- DRC11L: (group enriched, 49.9 nCPM)
- ZFR2 (zinc finger RNA binding protein 2): (cell type enhanced, 53.6 nCPM)
- UQCR10: (cell type enhanced, 1219.4 nCPM)
- ASZ1 (ankyrin repeat, SAM and basic leucine zipper domain containing 1): (cell type enhanced, 32.4 nCPM)
- TMEM45A: (cell type enhanced, 137.9 nCPM)
- IFT56: (cell type enhanced, 105.4 nCPM)
- C19orf81: (cell type enhanced, 41.9 nCPM)
- DDX20: (group enriched, 480.9 nCPM)
- CFAP99 (cilia and flagella associated protein 99): (cell type enhanced, 45.7 nCPM)
- C12orf71: (group enriched, 27.3 nCPM)
- TIMM23: (cell type enhanced, 236.1 nCPM)
- IHO1: (cell type enhanced, 125.4 nCPM)
- CCDC146 (coiled-coil domain containing 146): (cell type enhanced, 563.2 nCPM)
- CAVIN3: (cell type enhanced, 813.1 nCPM)
- TRIM13: (cell type enhanced, 681.6 nCPM)
- CMC2: (cell type enhanced, 93.4 nCPM)
- ZNF514: (cell type enhanced, 22.9 nCPM)
- RMND5B: (cell type enhanced, 278.6 nCPM)
- GRK4: (cell type enhanced, 432.2 nCPM)
- CPHXL: (cell type enhanced, 5.7 nCPM)
- ANAPC10 (anaphase promoting complex subunit 10): (cell type enhanced, 33.7 nCPM)
- SPATA31A1: (group enriched, 10.2 nCPM)
- RNF141 (ring finger protein 141): (group enriched, 326.7 nCPM)
- MRPL28: (cell type enhanced, 218.0 nCPM)
- RMI1: (cell type enhanced, 76.2 nCPM)
- ZCWPW2: (cell type enhanced, 134.9 nCPM)
- ZNF585A: (cell type enhanced, 4.1 nCPM)
- TIMM10B: (cell type enhanced, 3.2 nCPM)
- YBX3 (Y-box binding protein 3): (cell type enhanced, 1712.4 nCPM)
- ENSG00000287856: (cell type enhanced, 77.0 nCPM)
- CAPRIN1: (cell type enhanced, 511.0 nCPM)
- FIBCD1: (cell type enhanced, 26.3 nCPM)
- KIF20A: (cell type enhanced, 13.6 nCPM)
- CATSPERG: (cell type enhanced, 65.0 nCPM)
- SPESP1-NOX5: (cell type enhanced, 5.2 nCPM)
- C16orf95: (cell type enhanced, 235.4 nCPM)
- SYCP2 (synaptonemal complex protein 2): (cell type enhanced, 320.4 nCPM)
- FAM114A2: (cell type enhanced, 99.9 nCPM)
- WDR54 (WD repeat domain 54): (cell type enhanced, 195.0 nCPM)
- DNAJC5G: (cell type enhanced, 184.1 nCPM)
- GNL1: (cell type enhanced, 63.0 nCPM)
- CFAP20 (cilia and flagella associated protein 20): (cell type enhanced, 163.3 nCPM)
- WDR5: (cell type enhanced, 211.2 nCPM)
- RER1: (cell type enhanced, 593.7 nCPM)
- NME5: (cell type enhanced, 1077.9 nCPM)
- GTF2A2: (cell type enhanced, 2591.5 nCPM)
- DRC10: (cell type enhanced, 240.9 nCPM)
- FAM236A: (cell type enhanced, 5.2 nCPM)
- ELOF1 (elongation factor 1): (cell type enhanced, 643.0 nCPM)
- DNAJC24: (cell type enhanced, 139.1 nCPM)
- CHCHD6: (cell type enhanced, 255.6 nCPM)
- PLCZ1: (group enriched, 277.8 nCPM)
- TFB1M: (cell type enhanced, 206.5 nCPM)
- IFT27: (cell type enhanced, 137.9 nCPM)
- ROPN1L (rhophilin associated tail protein 1 like): (group enriched, 3415.0 nCPM)
- CTDP1: (cell type enhanced, 83.8 nCPM)
- MAPK13: (cell type enhanced, 200.1 nCPM)
- ENSG00000267173: (cell type enhanced, 1.8 nCPM)
- CCDC136: (cell type enhanced, 1028.7 nCPM)
- RTRAF: (cell type enhanced, 1026.9 nCPM)
- LRR1: (cell type enhanced, 345.6 nCPM)
- BBS12: (cell type enhanced, 103.5 nCPM)
- STAT4 (signal transducer and activator of transcription 4): (cell type enhanced, 245.7 nCPM)
- YBX1: (cell type enhanced, 9300.8 nCPM)
- PSTK: (cell type enhanced, 87.6 nCPM)
- CSTF1: (cell type enhanced, 108.8 nCPM)
- OARD1: (cell type enhanced, 242.0 nCPM)
- SF3B4 (splicing factor 3b subunit 4): (cell type enhanced, 117.4 nCPM)
- PSMG2: (cell type enhanced, 796.8 nCPM)
- POLR1D: (cell type enhanced, 571.9 nCPM)
- GNG5: (cell type enhanced, 243.9 nCPM)
- LKAAEAR1: (group enriched, 312.5 nCPM)
- GK3: (group enriched, 75.1 nCPM)
- DOC2A: (group enriched, 130.5 nCPM)
- THAP1: (cell type enhanced, 48.2 nCPM)
- GGH: (cell type enhanced, 180.3 nCPM)
- HOMEZ: (group enriched, 181.2 nCPM)
- FNDC11: (group enriched, 676.0 nCPM)
- MSTN: (cell type enhanced, 9.3 nCPM)
- CD19 (CD19 molecule): (cell type enhanced, 39.0 nCPM)
- PJVK: (cell type enhanced, 237.6 nCPM)
- TROAP: (cell type enhanced, 85.0 nCPM)
- OR10J1: (group enriched, 45.7 nCPM)
- JKAMP: (cell type enhanced, 206.2 nCPM)
- TRMT10A: (cell type enhanced, 66.3 nCPM)
- SOX18: (group enriched, 78.0 nCPM)
- STPG4: (cell type enhanced, 49.5 nCPM)
- IQCC: (cell type enhanced, 13.3 nCPM)
- PCID2: (cell type enhanced, 296.7 nCPM)
- KBTBD3: (cell type enhanced, 90.0 nCPM)
- ZNF570: (cell type enhanced, 36.5 nCPM)
- DMAC2L (distal membrane arm assembly component 2 like): (cell type enhanced, 242.4 nCPM)
- BBOF1: (cell type enhanced, 418.2 nCPM)
- TCEA2: (cell type enhanced, 189.2 nCPM)
- SMIM42: (group enriched, 57.0 nCPM)
- MYCBP: (cell type enhanced, 17.2 nCPM)
- SLC25A10: (cell type enhanced, 81.3 nCPM)
- RWDD2B: (cell type enhanced, 38.7 nCPM)
- PRKAR1A: (cell type enhanced, 550.6 nCPM)
- KLHDC2: (cell type enhanced, 292.6 nCPM)
- DNAI2: (group enriched, 124.2 nCPM)
- MSANTD1: (cell type enhanced, 13.5 nCPM)
- NKX6-1: (cell type enhanced, 42.2 nCPM)
- NPIPB6: (group enriched, 129.5 nCPM)
- PAF1: (cell type enhanced, 137.7 nCPM)
- METTL6: (cell type enhanced, 178.7 nCPM)
- VDAC3 (voltage dependent anion channel 3): (cell type enhanced, 497.5 nCPM)
- ZKSCAN4: (cell type enhanced, 61.0 nCPM)
- ABHD8: (cell type enhanced, 201.8 nCPM)
- GLB1L3: (cell type enhanced, 18.0 nCPM)
- ELAVL4: (cell type enhanced, 104.8 nCPM)
- USP5: (cell type enhanced, 100.4 nCPM)
- DYNLRB2: (group enriched, 2421.1 nCPM)
- CCHCR1: (cell type enhanced, 96.4 nCPM)
- DAW1: (group enriched, 388.1 nCPM)
- KIF15: (group enriched, 79.9 nCPM)
- IGSF11: (cell type enhanced, 280.4 nCPM)
- ZNF560: (cell type enhanced, 85.9 nCPM)
- SPANXN1: (cell type enhanced, 4.7 nCPM)
- ZNF599: (cell type enhanced, 59.7 nCPM)
- EMC3: (cell type enhanced, 441.1 nCPM)
- OR1R1: (group enriched, 8.1 nCPM)
- CCDC183: (group enriched, 84.5 nCPM)
- C16orf46: (cell type enhanced, 4.0 nCPM)
- MORN5: (group enriched, 572.9 nCPM)
- SRRT: (cell type enhanced, 312.6 nCPM)
- GOLGA8H: (cell type enhanced, 12.2 nCPM)
- PRPH: (cell type enhanced, 367.2 nCPM)
- CC2D2B: (cell type enhanced, 92.0 nCPM)
- PAH: (cell type enhanced, 143.2 nCPM)
- PSMC3: (cell type enhanced, 330.1 nCPM)
- TFIP11: (cell type enhanced, 107.2 nCPM)
- OR2H1: (group enriched, 5.3 nCPM)
- BAP1: (cell type enhanced, 65.9 nCPM)
- DRC1 (dynein regulatory complex subunit 1): (cell type enhanced, 116.8 nCPM)
- ENSG00000290217: (group enriched, 77.2 nCPM)
- AURKA: (cell type enhanced, 269.3 nCPM)
- FKBP7: (cell type enhanced, 76.0 nCPM)
- C17orf100: (cell type enhanced, 13.7 nCPM)
- STX2: (cell type enhanced, 109.8 nCPM)
- C8orf89: (cell type enriched, 62.3 nCPM)
- CPT1B (carnitine palmitoyltransferase 1B): (cell type enhanced, 5.8 nCPM)
- TDP1: (cell type enhanced, 100.2 nCPM)
- NUDCD1 (NudC domain containing 1): (cell type enhanced, 146.3 nCPM)
- HIRIP3: (cell type enhanced, 160.9 nCPM)
- CDCA8: (cell type enhanced, 45.6 nCPM)
- PIN1: (cell type enhanced, 338.6 nCPM)
- LARP1B: (cell type enhanced, 570.4 nCPM)
- PTPMT1: (cell type enhanced, 269.0 nCPM)
- NXT2: (cell type enhanced, 34.7 nCPM)
- PHYHIPL: (cell type enhanced, 301.5 nCPM)
- AC023491.2: (cell type enhanced, 1.0 nCPM)
- IQCE: (cell type enhanced, 185.1 nCPM)
- RSPH14: (cell type enhanced, 85.1 nCPM)
- DYNLT2B: (group enriched, 242.4 nCPM)
- ANTXRL: (group enriched, 41.2 nCPM)
- NEDD1: (cell type enhanced, 254.1 nCPM)
- CIMIP6: (group enriched, 534.4 nCPM)
